Organism: Homo sapiens
Source: miEAA, GO Annotations indirect mature

microRNAs (35):
- hsa-miR-4756-3p
- hsa-miR-4652-3p
- hsa-miR-3686
- hsa-miR-1256
- hsa-miR-6792-5p
- hsa-miR-193b-3p
- hsa-miR-6793-3p
- hsa-miR-3928-5p
- hsa-miR-6088
- hsa-miR-3155b
- hsa-miR-4720-5p
- hsa-miR-4770
- hsa-miR-3155a
- hsa-miR-6806-3p
- hsa-miR-4645-5p
- hsa-miR-1-5p
- hsa-miR-4673
- hsa-miR-484
- hsa-miR-485-3p
- hsa-miR-605-5p
- hsa-miR-34c-5p
- hsa-miR-4799-3p
- hsa-miR-296-3p
- hsa-miR-7108-3p
- hsa-miR-143-3p
- hsa-miR-1229-3p
- hsa-miR-335-5p
- hsa-miR-100-3p
- hsa-miR-17-5p
- hsa-miR-127-5p
- hsa-miR-892b
- hsa-miR-193a-3p
- hsa-miR-539-3p
- hsa-miR-4743-3p
- hsa-miR-5588-5p

microRNA set: host-mediated regulation of intestinal microbiota composition (GO:0048874)
